Organism: Homo sapiens
Source: Enrichr library Rare Diseases GeneRIF ARCHS4 Predictions
Set type: genes associated with a disease
Resource: https://www.ncbi.nlm.nih.gov/gene/about-generif

Genes (200):
APCS SLC4A4 ARSL RP11-331F4.4 PLA2G1B ERP27 EHHADH TMPRSS6 ACSM2B SPR HNF4A BNIP5 PC CYP8B1 ANG CES1 TMT1A SERPINI2 REG1B FTCD HPR ACP2 ADH1C DPYS REG1A
CDH1 AKR7A3 ITIH4 CLDN10 PNLIPRP2 ACSM5 ACSM2A TMBIM1 CDC50B PAH AKR1C2 SDC4 HABP2 AL135787.1 TDO2 RGN ADH1A ALB PKHD1 CFI VTN AMY2B C2 CLPS ALDH3A2
AADAC PLG ABCC6 RNF128 ESRP2 AQP12B GJB1 NFE2L2 CFB CELA2B PRSS1 FGA NR5A2 CTRC AOX1 FGL1 C8B PNLIPRP1 PRSS2 CTRB1 SLC22A1 REG3A CPA2 ANXA4 F9
CLMN CLDN1 PRSS3P2 PROC CLDN2 SERPINA1 CYB5A SLCO2B1 HNMT SLC38A3 F13B IL22RA1 CT476828.5 DUOX2 CELA2A CEL AKR1C3 ELF3 DEFB1 SYCN HRG HAO1 DUOXA2 TCN1 CYP2A6
C4B SLCO1B1 ALDH4A1 MTND4P20 CELA3A TMEM51 FAM3B CUZD1 CYP2C9 APOC4-APOC2 MLXIPL OLFM4 AFM HSD3B7 GPX2 EPB41L4B CELP MYO5B C4A INHBC AP1M2 ORM2 A1CF ANGPTL3 GSTA1
ADH6 AKR1C1 AMY2A SLC22A7 UGT2B15 GNMT SLC39A14 CELA3B HPX UGT2B7 GCKR HGD F11R ACO1 UGT1A4 APOC2 SEC16B CPB2 AMBP SERPINA3 CT476828.20 BHMT2 UGDH PDIA2 RARRES2
CTRL ADH1B GATM MAT1A DHRS3 SLC2A2 SERPING1 AKR1C4 CPA1 PNLIP PRSS3 PTGR1 REG1CP GP2 SQSTM1 F2 REG3G AGXT ITIH1 SPINK1 KLK1 CERS2 BAAT OSGIN1 SERPINA5
BHLHA15 ORM1 CTRB2 APOH F11 TMEM37 MST1 CT476828.21 FGB NR0B2 TC2N C6 HP KNG1 HPN LGALS2 USP17L9P AMDHD1 SERPINA4 CPB1 CLDN7 APOC1 UGT2B4 RBPJL ABCG8

Gene set: Hereditary pancreatitis
